Organism: Candida dubliniensis CD36
Source: Gene Ontology annotations
Aspect: molecular function
Evidence codes: IEA electronic annotation

Genes annotated directly (1):
- ISC1 (inositol phosphosphingolipid phospholipase): enables, IEA

GO term: mannosyl-inositol phosphorylceramide phospholipase activity
Catalysis of the reaction: mannosyl-inositol phosphorylceramide + H2O = C26-phytoceramide + mannosylphosphorylinositol.
Identifier: GO:0052714
Parent terms: is a inositol phosphorylceramide phospholipase activity
